# Senile Paranoid Dementia

Organism: Homo sapiens
Source: DisGeNET, curated associations
Class: Mental or Behavioral Dysfunction

Associated genes (8):
- APP (amyloid beta precursor protein): score 0.30; CTD; 1 papers
- CP (ceruloplasmin): score 0.30; CTD; 1 papers
- DNMT1 (DNA methyltransferase 1): score 0.30; CTD; 1 papers
- GRN (granulin precursor): score 0.30; CTD; 2 papers
- MAPT (microtubule associated protein tau): score 0.30; CTD; 2 papers
- SLC6A3 (solute carrier family 6 member 3): score 0.30; CTD; 1 papers
- SLC9A8 (solute carrier family 9 member A8): score 0.30; CTD; 1 papers
- TREM2 (triggering receptor expressed on myeloid cells 2): score 0.30; CTD; 1 papers

UMLS: C0338630
